Organism: Homo sapiens
Source: miEAA, GO Annotations indirect mature

microRNAs (1):
- hsa-miR-93-5p

microRNA set: glycerol-3-phosphatase activity (GO:0043136)
